# microtubule depolymerization

Organism: Candidozyma auris
Source: Gene Ontology annotations
Aspect: biological process
Evidence codes: IEA electronic annotation

The removal of tubulin heterodimers from one or both ends of a microtubule.

Genes annotated directly (1):
- B9J08_004970: acts upstream of or within, IEA

Identifier: GO:0007019
Synonyms: microtubule disassembly; microtubule shortening
Parent terms: is a microtubule polymerization or depolymerization; is a protein depolymerization; is a supramolecular fiber organization
